microRNA set: noradrenergic neuron differentiation (GO:0003357)
Species: Mus musculus
Database: miEAA, GO Annotations indirect mature

microRNAs (30):
mmu-miR-329-3p, mmu-miR-1933-3p, mmu-miR-431-5p, mmu-miR-132-3p, mmu-miR-653-5p, mmu-miR-122-5p, mmu-miR-27a-3p, mmu-miR-3074-2-3p, mmu-miR-706, mmu-miR-34b-5p, mmu-miR-324-3p, mmu-miR-204-5p, mmu-miR-124-3p, mmu-miR-669e-5p, mmu-miR-743b-3p, mmu-miR-673-5p, mmu-miR-27b-3p, mmu-miR-335-3p, mmu-miR-598-3p, mmu-miR-344d-3p, mmu-miR-29b-1-5p, mmu-miR-362-3p, mmu-miR-30e-5p, mmu-miR-743a-3p, mmu-miR-677-5p,
mmu-miR-340-5p, mmu-miR-362-5p, mmu-miR-344e-3p, mmu-miR-410-3p, mmu-miR-105
